Organism: Mus musculus
Source: TFLink, small- and large-scale evidence (part 1 of 4)

Targets (11366):
Slc6a21, Yif1a, Kank2, Nectin4, Tcf3, Ap3d1, Tsc22d2, Nek7, Madd, Gli2, S100a10, Hipk1, Mnt, Pfn4, Proser1, Polg, Itprid2, Prss44, Vamp8, Anln, Il34, Slc30a1, Stpg2, Pacrg, Pou6f2,
Sdha, Lrrc42, Abca1, Tbx18, Ifnar1, Cplx1, Bnip3, Tmed7, Ube3c, Lamp5, Atp11c, Nedd4, Pcolce, Rnf14, Ubac2, Strbp, Epha5, Cib2, Sox13, Mafg, Sfxn5, Kif21b, Arhgap31, Ip6k2, Rxylt1,
Setd3, Rufy3, Rmnd5b, Slc72a1, Rabep2, Lin37, Oga, Raver2, Apob, Galp, Pou2af3, Plaa, Ssbp1, Slc35h1, BC024139, Grpel1, Mcf2l, Dipk1c, Setd6, Mylip, Samd4, Prom2, Ube2l3, Wfdc18, Dhrs1,
Abcb9, Nfatc2, Wdr11, Gm21886, Cxxc4, Stra6, Tox, Nell1, Pnpt1, Atp7b, Rps8, Sapcd2, Ppp1r18, 1600014C23Rik, Ppp2r2a, Timm44, Tcerg1l, Lonp2, Srebf1, Ttyh3, Mkln1, Naa25, Psma6, Ctsa, Zfp229,
Crat, Glod4, Hip1r, Dhx40, Dixdc1, Tmc8, Slc26a2, Specc1l, Agpat2, Hdac4, Zmiz1, Psmf1, Npepl1, Faap24, Cdhr5, Pds5a, Exosc5, Frmd6, Egfl8, Coq10b, Matcap1, Higd1a, Cdc20b, Mettl15, Selenoo,
Utp15, Rasa4, Ccp110, Robo2, Stkld1, Serinc5, Fas, Usb1, Cfap263, Bend3, Top2b, Atoh1, Cbfa2t2, Mpg, Nsun7, Nek3, Nup133, Tmtc3, Marchf5, Ttc22, Lsm11, Pold2, Id2, Atg9a, Impdh1,
Galnt12, Rybp, Akt1, Spryd4, Vps53, Gm20662, Cfap410, Trim68, Sspo, Otud7a, Arhgap22, Cacng6, Fam50a, Ppard, Cactin, Slc44a5, Hoxa5, Sft2d1, Sigmar1, Gsta2, Usp1, Akr1b7, Pdk1, Tprg1l, Gnptab,
Mybph, Adamts16, Srgap1, Itga7, Nr2e3, Ubn1, Prdx1, Slc35e1, Zbtb2, Mapt, Glt8d2, Fzd4, Pkp4, Crybg1, Gm5444, Camsap1, Chst12, Ckmt1, Polk, Eif4enif1, Eif4e2, Nmnat3, Hoxb5, Nme8, Flrt3,
Vav2, Adgrb1, Spry4, Or6d12, Ubap2l, Cyb5d2, Cln3, Spaca9, Qdpr, Nhlrc3, Trim8, Mutyh, Med13, Zmiz2, Ncoa1, Havcr1, Fubp1, Ankrd16, Rnf215, Ehbp1, Smoc2, Mindy1, Syt15, Jmjd8, Slc44a1,
Bmp1, Fcsk, Ccdc149, Syt14, Irs4, Mark3, Lzts2, Ap4b1, Cfap206, Slx1b, Nt5c3b, Tnni3, Lrp8, Mdn1, Tuba1c, Mtmr7, Eif1ad, Smim8, Sidt1, Lrrc9, Mrps10, Slc24a5, Fbxl2, Sap30, Gjd3,
Tamm41, Pcdhgc3, Znrf1, Mlh3, Cav1, Ppic, Dazap1, Hnf1b, Pkn3, Orai2, Smarca4, Tia1, Slc10a3, Plin5, Slc26a9, Ttc9c, Ern1, Arhgef33, 2810408A11Rik, Or6c214, Nmral1, Mgst3, Hlx, Snx6, Ankhd1,
Smarcd3, Col18a1, Cped1, Pdgfc, Ano1, Sstr2, Spg7, Slc27a2, Irf2bp2, Selenoh, Chad, Ap2b1, Stag3, Ssna1, Gata2, Mrps34, Fam43a, Spsb3, Cbln2, Ggt5, Tatdn3, Nnt, Parp10, Slc68a1, Rspo4,
Ccdc157, Glis3, Nanos2, Golga2, Ftl1, Zdhhc14, Fbln7, Cep131, Snx29, Mtr, Chchd3, Slitrk4, Hira, Zrsr2, Use1, Ndufs5, Cdr2, Ago3, Cacna1d, Catsper4, Efcab9, E2f5, Atp5mk, Nkx1-1, Ca9,
Plcb1, Leng9, Rbbp8, Pmp22, Sfxn4, Rangrf, Fbxo27, Fancb, Syn3, Vps25, Acp7, Wdr74, Nelfa, Cdk8, Trip13, Tmem184a, Selenom, Rgs19, Foxe3, Prickle2, Zfp428, Noa1, Fndc11, Alpl, Gpr88,
Swi5, Clasp2, Smchd1, Neil2, Atp13a5, Krtap10-29, Zmat4, Rasgrf1, Mdk, Unk, Cercam, Zbtb10, Bivm, Btg3, Pgrmc2, Mat2a, Ighd1-1, Acp4, Tatdn2, Tmem192, Tnfsf12, Ier3ip1, Ctsc, Kctd20, Ctps2,
Esf1, Senp2, Ly6g6d, Tbc1d23, Xpo7, Med1, Cd164, Sh3tc1, Hspg2, Lyrm4, Pcgf6, Garem1, Derl2, Cypt3, Sh3kbp1, Ehd4, Parn, Rock1, Matn4, Phf13, Nsun4, Vasp, Ube2z, Atp5mj, Drgx,
Wls, Npcd, Fam174c, Maco1, Ndfip2, G3bp2, Serpinb6c, Limch1, Tgds, Pax5, Oma1, Reg1, Ssh2, Arhgap25, Rffl, Mtcl1, Myt1l, Gpat4, Skida1, Sox17, Ssr2, Mat2b, Plin2, Mboat7, Nusap1,
Dctpp1, Mrps18b, Atg9b, Mettl14, Dnpep, Naa40, Atp6ap1l, Prkab2, Trpc3, Tmem65, Anxa3, Rhbdl1, Podxl2, Ankk1, Cnn1, Alyref, Fn3k, Ankrd63, Fscn2, Dolpp1, Adgrl3, Hyou1, Chit1, Itga6, Ptrh1,
Susd2, Maf, Cog7, Adora2b, Csnk1g1, Pde4dip, Ap4e1, Ube2d3, Zfp882, Rcsd1, Ugt1a6a, Gtpbp2, Kcnip1, Ttn, Psmc6, Rce1, Tmem245, Shank3, Zfp710, Rasl2-9, Cfap53, Cuta, Tcirg1, Pdf, Rpl23a,
Galnt11, Zfp771, Snx8, Septin2, Mtmr4, Ttc39a, Zfp740, Tmem171, Nsd2, Inppl1, Tsc2, Atosb, Cldn19, Ncapg2, Chrm2, Crybg2, Cilk1, Atp5mc3, Efcab6, Hic1, Prss23, Asb6, Myef2, Prl3c1, P2ry2,
Pde3b, Nup37, Phf21a, Slc35a1, Cfap300, Htr1b, Cpne4, Trpc1, Tll2, Gng2, Lsm3, Rgs17, Traf4, Bckdha, 1700102P08Rik, Ece1, Prkag3, Pgam1, Mrpl3, Bdh1, Smyd1, Fam222b, Dek, Cdhr4, Ccnb3,
Cpsf3, Dmrta2, Gpx1, Dpy19l2, Nlrx1, Vps26b, Lamp2, Sh3d19, Phkg2, Gsap, Dhdds, Wbp2, Ntng2, H1f2, Brat1, Btaf1, Fgd2, Mcm4, Fam216a, Lrrc32, Rad23b, Cenpo, Ddx19a, Gemin7, Irx5,
Ass1, Gtf2i, Peg10, Hs3st5, Pias2, Cd99l2, Robo3, Tmem38a, Shox2, Akap17b, Or8w1, Litaf, Nampt, Hoxc10, Pwwp2a, H2ac10, Amdhd1, Sav1, Pkp3, Eva1b, Ulk2, Lin52, Slc38a6, Spdl1, Rab31,
Gm20431, Micu2, Coq8a, Klc1, Relch, Cdk5rap3, Dct, Cdyl2, Pitx1, Satb1, Cetn1, Adck5, Pgap1, Gngt2, Ggct, Tnk1, Ccdc85b, Abhd12b, Elavl4, Srrm1, Dok7, Hook3, Rhod, Dclre1a, Ap1s2,
Brd1, Zc3h6, Svbp, Cers4, Rpl39l, Lin7b, Rd3, Gpaa1, Ciao3, Dusp3, Lrrc27, Usp36, Isoc1, Snapc5, Ethe1, Rsbn1, Sbk1, Ehd3, D5Ertd579e, Odad4, Ripk1, Pou4f2, Slc7a9, Iqsec1, P4ha2,
Nmt2, Fam169a, Tomm70a, Rbck1, Sft2d2, Aadat, Ank2, Egln1, Tmod2, Syndig1, Il10ra, Ehhadh, Arnt2, Ythdf3, Cd34, Cyb561d1, Cacnb3, Lmna, Suco, Lrrc41, Plekhh3, Arl16, Celf2, Sptan1, Ppp1r35,
Fam193a, Rps6kl1, Plpbp, Dglucy, Ypel2, Pfdn6, Tex30, Ift80, Gapvd1, Tut7, Zfp879, Foxj1, Strip2, Wee1, Rab5a, Tuba3a, Apbb2, Chst13, Lipt2, Rapgef6, C730034F03Rik, Ints12, Zdhhc18, Ciapin1, Ercc6l,
Il17d, Tlcd5, Kctd15, Gtf2a1, Srsf1, Cmbl, Katnal1, Paqr3, Helt, Pex11g, Tti1, Zbtb41, Epb41l1, Dot1l, Tsc22d1, Psmd13, Dph6, Chek2, Cdsn, Gjb1, Ifitm10, Ipmk, Rnls, Zfp57, Me1,
Msto1, Fut1, Megf10, Bcs1l, Nsun6, Rab11fip1, Lrp2, Ccdc88b, Nedd9, Ghdc, Cox4i2, Kptn, Dnajc18, Kifc3, Lrmda, Catspere2, Trpc5, Ociad1, Arf4, Ogfod1, Vsig10, Spcs3, Slc2a12, Tbc1d14, Slc5a5,
Irf4, Nsf, Slc4a1, Iqgap2, Maea, Metap2, Tor1b, Prkaca, Pcdh9, Dnph1, Hoxa7, Mon1b, Calcb, Rnaseh2a, Tdrd5, Ddx49, Fndc3c1, Vstm2a, Chst2, Vps37b, Capns1, Frs3, Cryzl2, H2ac8, Dpp8,
Atp10d, Strap, Alox12e, Rusc2, Iars2, Syne4, Sh3gl2, Rspry1, Dars2, Tenm3, Kif5c, Chpf2, Ccnd2, Mrpl15, Plek2, Bloc1s1, Stpg3, Ppara, Gpr107, Cblc, Acad10, Sema4a, Exosc4, Rpusd1, Fhdc1,
Bbs12, Tbc1d7, Scrn3, Prr5, Inpp1, Ppil4, Foxk2, Spdya, Uba1, Elavl2, Tmem74, Adpgk, Ptprk, Cep170b, Slc14a1, Pcbd2, Kcnk12, Otx1, Ubr3, Stt3a, Sdccag8, Hs2st1, Kctd11, Lig3, Lamb2,
Smox, Qki, Zc3hc1, Dok6, Usp21, Il12a, Capza1, Bckdhb, Mcoln3, Bcl3, Gatm, Ubald2, Npr3, Prmt7, Spesp1, Dido1, Invs, Kcnq4, Nfkb2, Rbm15, Pmepa1, Zdhhc3, Gdi2, Creb1, Rbm42,
Parp4, Rbm43, Crebzf, Ripk2, Actn1, Rab3b, Slc6a6, Rpl18, Zfp568, Fto, Eps8l2, Asb15, Tcp11l2, Bcl9, Twist1, Wars1, Gfra1, Asphd2, Bdnf, Sec61g, Gm7324, Krt87, 4930544G11Rik, Atp11b, Ankle1,
Plxna4, Slain1, Sez6l, Tm9sf2, Mmadhc, Snx32, Mgat4d, Tlcd3a, Mif4gd, Zcchc17, Gon7, Vamp3, Nme6, Adprs, Rtn1, Bcor, Ahcyl2, Cimap2, Adrm1, Phax, Abca4, Tra2b, Soat2, Akr1c19, Dyrk2,
Adcy9, U2surp, Lix1l, Met, Gabpb1, Mrps17, Noxo1, Dnlz, Tmem126a, Tnfaip8l3, Flywch1, Kif20b, Kat14, Dhcr7, Aldh1b1, Polq, Sh3tc2, Dusp15, Plcb2, Chd2, Dnah1, Tph1, Pan3, Rpia, Cd24a,
Sc5d, Pipox, Med20, Tmem167b, Ppa2, Pgrmc1, Adamts19, Gm12830, Catsper2, Cyth4, Smyd4, Lrrd1, G6pdx, Ipp, Ptpn11, Lsm14a, Pgr15l, Fbln2, Ccne2, Asic4, Bmf, Nfkbiz, Grhl2, Polr2f, Hlf,
Alcam, Gpr155, Tfb1m, Mmab, Dcun1d1, Hacl2, Ccnd1, C8g, Mcoln1, Slc6a16, Patl2, Cdx1, Maf1, Pced1a, Arhgap35, Reep6, Naxd, Zfp518a, Cmip, Mphosph10, Pdrg1, Lmo4, Svop, Samd5, Porcn,
Susd4, Osbpl10, Adam19, Bcap29, Eif3j1, Adamts10, Lmbrd2, Spef1l, Ampd2, Rreb1, Cog6, Ctbs, Dpp7, Pdcd2l, Slc35c1, Ctnna2, Nrm, E4f1, Pygo1, Csnk2a2, Zfp638, Mast4, Zfp704, Pdzd8, Traj20,
Txnl1, Morn5, Tst, Tmub1, Zfp91, Atp5f1c, Abhd5, Rbmxl2, Gadd45a, Pld1, Scamp2, Arf6, Mis18a, Mcm6, Dlx4, Fam168a, 4930503L19Rik, Lrrc8b, Tafa4, Tnfaip1, Cdc14a, Kcnk9, Drc1, Zfhx2, Larp4,
Lpin1, Setd1a, Cox7c, Aars2, Hdgfl1, Qser1, Pde1b, Sdhaf4, Ints6, Farp2, Cby1, E030030I06Rik, Sars1, Nbeal1, Ube2v2, Coq7, Prag1, Serpine1, Cimip2c, Insrr, Arhgef9, Arih1, Hectd1, Dynlt1, LTO1,
Lrig1, Eif1ax, Tpx2, Riox2, Tssk6, Aqp11, Htr4, Prrg4, Btbd2, Prpsap1, Gnl1, Pus1, Usf2, Tmem44, Chordc1, Zfp800, Hpgd, Tulp3, Aph1c, Zfp472, Tmem219, Zfp830, Rnaseh2c, Ndufb11b, Shc3,
Plcg2, Stard8, Ppp2ca, Stk35, Prune2, Hexim2, Dclk3, Lrp10, Dusp14, Sncb, Orc6, Sertm1, Wipf3, Zbtb40, Mff, Ppfia1, Slc6a13, Fam161b, Psen2, Slc39a7, 2200002J24Rik, Nop56, Lhx4, Ciz1, S100a3,
Fez1, Arhgap33, Rab6b, Macroh2a2, Msl3, Ddx1, Fbxo11, Gm11992, Dnaja2, Kifc5b, Gpsm1, Tulp4, Haspin, Dnaja3, Usp53, Psma2, Dnm1, Hoxa10, H2bc21, Decr1, Cdkn2a, Zfp105, Sik1, Ercc6, Dcph1,
Kdm5b, Agbl5, Cwc22, Sirt7, Slc41a3, Scn3b, Vwa3b, Lhfpl6, Cdc27, Kri1, Tff1, Epas1, Ccnjl, Phf23, Bpi, Cask, Zfp703, Lcmt2, Aars1, Zfp384, Naa10, Rgma, Crls1, Psd2, Ptpn21,
Fbxw11, Ptprt, Ttc17, Aste1, Kcna6, Ssb, Plekha8, Patl1, Pno1, Snap47, Hbegf, Ccr6, Zfp92, Pik3r5, Atp13a4, Cnot2, Sp4, Paf1, Tescl, Pcgf2, B4galnt4, Gm4779, Gabra5, Ecpas, Syf2,
Dclre1b, Rela, Clptm1l, Cd2, Ube2n, Csnk1d, Col16a1, Rad21, Psme3ip1, Cnn2, Wdr73, Bms1, Fam20b, Nrbf2, Src, Gins3, Plekhm2, Luzp1, Abcd3, A930004D18Rik, Alg3, 1700056E22Rik, Gm26596, Vmn1r215, Myo1b,
Kctd10, Entpd7, Pdzd7, Egfem1, Foxc1, Garin5a, Ggact, Ggnbp1, Npc2, Inhca, Synj2bp, Cox5b, Samhd1, Agap3, Khdrbs1, Glt6d2, Jun, Mul1, Wdr83, Rmi2, Dis3l2, Zfp810, Phldb3, F3, Slc39a3,
Agbl3, Arl2bp, Zswim3, Bcl10, Myo5b, Arfip2, Qsox1, Trim71, Rccd1, Lrrc51, Mad2l1, Rtkn, Reep4, Carf, Pafah1b2, Mettl4, Uqcc5, Nckap5l, Ppat, Zfp69, Kif3a, Nckipsd, Sptssa, Evc, Decr2,
Ppp1r26, Zfp990, Crhr2, Otp, Gprasp2, Fbxo17, Paxbp1, Dennd3, Mycl, Zfp770, Lpp, Shmt1, Fbl, Cd5, Chd5, Prdm15, Parp6, Hadha, Slc25a38, Carmil3, Ccdc169, Tpm1, Mex3a, Agap1, Zhx3,
Kitl, Arsg, Galr2, Mpp2, Wdr19, Gnai1, Nmrk1, Abat, Mreg, Pank4, Naga, Cnot8, Fus, Ecrg4, Herpud1, Tfam, Ptgfrn, Cenpu, Rhcg, Samd11, Thsd1, Dcun1d4, Ndufa5, Hpca, Ripk4,
Lrp11, Hmgn5, Ralgds, Dgke, Nudt8, Uqcrc2, Zfp846, Dnajb4, Vax2, Borcs6, Smarcb1, Etv3, Ppp3r2, Foxred1, Acot12, Wdr76, Prpf8, Slc25a31, Hps4, Shroom3, Plxdc1, Cdc26, Brca2, Arid3b, Elp2,
B3gat3, Exo1, Foxn1, Gmnn, Shprh, Plec, Chmp4b, Cldn24, Kars1, Srsf5, Vps8, Efnb2, Spag7, Tmem130, Arhgap12, Nop53, Fra10ac1, CK137956, Hoxd13, Asb3, Ino80d, Alkbh6, Prss28, Atp8a2, Macrod1,
Frmd4a, Plcl1, Suox, Snorc, Sp5, Sema3e, Zcchc24, Cntnap5c, Gng8, Arl2, Ercc6l2, Sulf1, Abhd17a, Pramel6, Nlgn3, Insyn2a, Krt7, Pradc1, Nucleolin, Itpkc, Smyd3, Golph3, Tigd5, Adgrg1, Hnrnpc,
Hoxc5, Gm20683, Atic, Gm43552, Psmb2, Hs3st1, Alg13, Rassf7, Fam241b, Zmat3, Zfp93, Rab15, Tex12, Tesc, Idh2, Galr3, Psma1, Birc2, Ndufa7, Slc20a2, Igsf3, Plekhg1, Lypla2, Sos1, Farp1,
Slc35b2, H2bc18, Fdxacb1, Srpk1, Eif2ak1, Pias1, Gsx2, Pigo, Mslnl, Chkb, Galnt13, Slc5a6, Ablim1, Bub1, Triqk, Thbd, Cd14, Sertad1, Alas1, Trpm2, Slc67a2, Plcd1, Cntn4, Irf2bpl, Hnrnph3,
Nemp2, Otop1, Arhgef37, Nolc1, Ankrd44, Cep135, Fpgt, Ewsr1, Ppie, Rab3ip, Tfg, Irak3, Zmat5, Igfbp7, Nelfb, Rnft2, Rnase4, Drc11, Neurod2, Chst3, Acap3, Slco2a1, Bsx, Smad5, Ptprj,
Tcam1, Krit1, Trafd1, Rpf1, Zcrb1, Prlhr, Il1r2, Spop, Rexo5, Dpy19l4, Wnt3a, Ssbp3, Sra1, Acot1, Slc30a7, Sf3b4, Snrpd2, Entpd3, Med22, Cartpt, Cth, Asz1, Cxcl16, Dhx29, Cct7,
Ndufv1, Aplnr, P2rx5, Nsun2, Nufip2, Bptf, Dock1, Nos1ap, Micu1, Ogdhl, Nalf2, Scnn1b, Engase, Pdgfa, Ivns1abp, Meltf, Eloc, Clmp, Pacs2, Negr1, Mesd, Oas1e, Zfp322a, Psme2, Smim10l1,
Senp3, Naa11, Mis12, Sbds, Tbx20, Adgra1, Pigt, Fhl4, Lrrc36, Ascc3, Fars2, Snhg16, Atxn2, Commd3, Coa4, Rrp36, Zbtb7a, Gm28047, Rnf8, Sar1a, Bmi1, Nudc, Nthl1, Myl12b, Axdnd1,
Cgref1, Lsm7, Srm, Zfr2, H60b, Meikin, Ift46, Clybl, Sipa1l3, Atf2, Vps26a, Prrx2, Nog, Fam222a, Nol11, Thap3, Hspa1l, Eif5b, Atxn3, Kalrn, Kdm4a, Wdtc1, Gtf3c6, Nedd1, Lsm10,
Gpr162, Tial1, Ccdc174, Gdap2, Tubd1, Grid1, Pomt1, Cbfb, Mrps11, Nit1, Bcl7a, Zfp961, Ddx42, Washc1, Spast, Rxfp2, Trappc2, Cpne5, Rps6kc1, Coq9, A730061H03Rik, Stx8, Ehbp1l1, Igfbp2, Ylpm1,
Maml2, Mvk, Eef1akmt1, Gpx7, Gpat3, Kit, Nwd2, Pogk, Vwce, Bysl, Steap3, Barx1, Spata32, Pagr1a, Trub2, Tagln, Ptprb, Slc43a2, Abhd13, Aurka, Helz, Socs4, Serp1, Sdf4, Phykpl,
Polr2a, Morc3, Prickle1, Herc1, Tex22, Tmem170, Nphp4, Zfp605, Trank1, Rnf217, Faap100, Crbn, Fbxl21, Slc35a2, Shisal1, Rsph14, Wdr17, Gbe1, Bpifa5, Prph2, Tbrg4, Cenpf, Klhdc8b, Usp29, Ebf3,
Adcy4, Cnot9, Sez6l2, Csf1, Map6, Rab29, Itln1, Adad2, Neurod1, Tuba4a, Tmem141, Cyth3, Ube3a, Aamdc, Mrpl41, Topbp1, Coro1c, Rab3a, Cystm1, Crlf3, Hikeshi, Pitpnm1, Prkrip1, Fign, Ldaf1,
H4c1, Togaram1, Rplp0, Cacng3, Piwil2, Wnk1, Cox18, Dok5, Bccip, Alkbh2, Tmed2, Atg13, Pdgfra, Mettl9, Gpc5, Zfp606, Zfp668, Cenph, Tmcc2, Atpaf2, Satb2, Gm20521, Fuom, Spag4, Gata4,
Npepps, Fam53a, Rfxank, Nid2, Ccdc14, Lekr1, Afap1l2, Ankrd22, Grb7, Lrrc58, Nr6a1, H2ac15, Slc9d1, Lonrf2, Cc2d1a, Dusp23, Parpbp, Axl, Cep250, Ceacam19, Prdm2, Dll4, Tmem266, Scfd1, Zfp715,
Lin9, Flvcr1, Zfp395, Prkcg, Sh2b3, Mdfi, Plk5, Egln2, Epop, Slc28a3, Npffr1, Ei24, Pus7, Nipal4, Atf3, Irx3, Ptch2, Nav1, Anks1b, Kcnd2, Mal2, Hoxd8, Enoph1, Polg2, B4galnt2,
Taok1, Gcnt2, Cby3, Zfp523, Sgk1, Elf1, Hadhb, Btg2, Nt5c1a, Trim41, Fbxl5, Kcnab3, Atf7ip, Spcs1, Cacna1a, Elk3, Fam89b, Sh3glb1, Acmsd, Pbrm1, Ccnyl1, Rexo2, Sec61b, Nol8, Zfp236,
Acbd5, Dusp16, Cdv3, Spc25, Ncoa2, Eid2b, Slc26a11, Psmd2, Ptger1, Plcb3, Cthrc1, Ppp1r10, Xiap, Lias, Fbxo45, Chn1, Slc4a3, Gm16503, Irf5, Slc25a20, Bud31, Tnfaip2, Vti1a, Vwa5b2, Adgrb3,
Aqp1, Fam193b, Ap2a2, Spdye4b, Fndc1, Ido1, Dcxr, Pax8, Ttc13, Krcc1, St6galnac4, Cebpg, Dpyd, Dcaf17, Sumf1, Ndufb9, C1qtnf5, P4htm, Ldhb, Pomgnt1, Foxf2, Ppp1r21, Zswim1, Stx18, Slc5a8,
Pth1r, Uba3, Ebag9, Itsn2, Nars1, Gnaq, Adam15, Mecp2, Ybx1, Clic5, Sox11, Slc39a9, Rnf152, Sec31a, Slc6a4, Arg2, Adamts12, Usp11, Obsl1, Sf3a1, Ctbp1, Stx1a, Cox5b-ps, Mylk4, Srrt,
Tubgcp6, Vat1, Fgd6, Misp, Spred3, Polr1d, Pbld2, Taf4, Aftph, Stx11, Kcnc2, Sowahc, Tmem42, Kcp, Niban3, Dcdc2a, Lime1, Ndufaf1, Gramd1b, S100a6, Exoc5, Pak3, E230025N22Rik, Slc35a4, Zmynd11,
Svil, Nras, Whamm, Trpc6, Rapsn, Rpap2, Epn2, 4930544D05Rik, Asb8, Ugdh, Adk, Zfp27, Dnaaf4, Map4k2, Chst14, B3galt1, Sub1, Naxe, Cluh, Efna4, Relb, Siah1a, Gys1, Ppp1r12b, Fbxo38,
Rbm15b, Slc9c1, Itm2a, Mmrn2, Vopp1, Zmym2, Wdr5, Lhx6, Zfp39, Cchcr1, Ankrd13a, Gm12258, Prok1, Ctsd, Edar, Lsm5, Zfp804b, Ddhd2, Astn1, Wbp1, Lpcat3, Soat1, Thada, Syn1, Mrm2,
Mfap1b, Lysmd3, Sash1, Prdm6, Ppargc1b, Wfdc3, Sh3gl1, Bcl11a, Tbc1d24, Mettl8, Mprip, Zfp672, Tex15, Cbl, Ccnb1, Eya4, Prkar2a, Csnk2b, G430095P16Rik, Brpf1, Spata13, Zfp12, Nfkbid, Atraid, Pdcd2,
Angptl7, Fkbp1a, Bak1, Trmt61a, Mepce, Tbl2, Eepd1, Tnks2, Rnf212, Rspo1, Ubtd1, A730071L15Rik, Tbx5, Slc39a1, Ivd, Acot13, Rbpjl, Crebl2, Ywhag, Prokr1, Ccpg1, Pde5a, Pbk, Gem, Riok3,
A130057D12Rik, H2ac25, Tirap, Mcm9, Icam1, Cd2ap, Tmem69, Dcp2, Klhl18, Cdk2ap1, Camk2a, Efcc1, Cdk5, Capstert, Azi2, Elp5, Procr, Ascc1, Bmp6, Ankfy1, Rps3a1, Unc5a, Plekho1, Cdkl2, Dennd1a,
Zfp526, Ltbr, Pip5k1a, Nipsnap3a, Rpl36a, Lrrc71, Creg1, Prr33, Epm2a, Proser2, Npy4r, Morf4l1, Flrt1, Adam10, Etfdh, Ccdc127, Sema3d, Fpgs, Tmem86a, Tarbp1, Slc5a11, Dio3, Lrfn2, Cd74, Mtx1,
Nfib, Flnb, Pick1, Crkl, Lrrc7, Adam23, Galr1, Serpinf1, Ormdl2, Lmln, Fam110a, Rbm4b, Irx2, Mylk, Dhx16, Lyrm7, Coil, Aqp3, Col4a3, Psmc3, Ipo9, Slc25a22, Vegfa, Rmdn3, Grip1,
Zfp696, Prep, Malt1, Zmat1, Gpr25, Fktn, Ccz1, Hps3, Borcs5, Nprl2, Ramac, Sp7, Hspa9, Ifih1, Map4k1, Sardh, Cpped1, Kdm4c, Arhgef10, Wnt16, Rgs3, Rac3, Sntb1, Bfar, Klhl23,
Pacrgl, Lasp1, Kdelr3, Rnf19a, Fli1, Ppia, Pthlh, Ccdc136, Dnah17, Opa3, Trpm7, Fxyd5, Pdik1l, Habp4, Il17rc, Stx5a, Nudcd1, Tmem123, Ube2m, Gsk3a, Panx1, Cxxc5, Hmga1, Smc6, Nsd3,
Pskh1, Stbd1, Cfap46, Itgb1bp1, Klhl15, Irf7, Pard6a, Mis18bp1, Fgf14, Lifr, Mettl5, Hoxa11, Flad1, Serbp1, Ccdc172, Edc3, Smagp, Zfp946, Lgals4, Slc25a29, Dysf, Cox20, Nrg3, Tmem80, Sbno2,
Arl5c, Tox4, Nap1l1, Atf6b, Rpl32, Zfp503, Pcgf1, Lrrc74b, Esrra, Mief1, Nfia, F2r, Zbed3, Nr2e1, Abcf1, Ppp2r5d, Tubb4b, Hcn2, Secisbp2, Kmt5b, Arhgap29, Mcl1, Sgo2b, Wtip, Letmd1,
Smim30, Osbp2, Foxl3, Kcnj11, Rtn4ip1, Odad1, Ccn4, Ramp2, Epo, Slc5a2, Upk3bl, Ncbp3, Rasgef1c, Adipor1, Rgs14, Dnah9, Gcn1, Tmem207, Dclk2, Zbtb8os, Fam110c, Gm17535, Glul, Brdt, Pard3b,
Tm6sf2, Mageh1, Miip, Hpse, Rps6ka6, Wipi2, Manba, Neto1, Drc5, Pcf11, Gorab, Ddx46, Ecscr, Kmt5a, Cd276, Usp20, Ncald, Or2w3b, Card19, Chrne, Ildr2, Pank3, Zbtb16, Gpatch11, Pde1c,
Acot4, Cmtr2, Pm20d2, Hacl1, Me2, Gm10300, Aldh6a1, Dst, Parg, Map1a, Cip2a, Smpd1, Foxi1, Cimip3, Dpysl5, Ikzf5, Pdpr, Dtwd1, E2f3, Plekha3, Sike1, Ccl25, Arl3, Scpep1, Rnf207,
Clcn4, Acsl6, Pgghg, Gid8, B9d1, Fgd5, Jakmip1, Snrk, Glis2, Vwa5b1, Acvr1b, Nup35, Lfng, Sfr1, Asah1, Mixl1, Aph1a, Urgcp, Gdap1l1, Slc8a3, Fbxo40, Nefl, Mrtfa, Ipo8, Emb,
Dnajc5, Tiparp, Ralbp1, Flrt2, Chrna1, Mtx2, Rhoa, Zfp296, Fbxo2, Mios, Pitpnb, Ttc3, Slc38a1, Inpp5f, Bcl2l12, Kctd9, Adcy1, Neurl4, Rbfox2, Atp6v1c2, Nlgn2, Ncln, Trpm4, Slc35a3, Clcn7,
Avp, Mroh5, Adamts15, Hexa, Slc25a28, Plekhg2, Syngr1, Ruvbl1, Pnrc1, Zbtb12, Als2, Wdr41, Triap1, Zpbp2, Grep1, Gnl3, Shkbp1, AU041133, Zc3h18, Mdm4, Obscn, Plekha7, Trp53bp2, Cd320, Psmb4,
Mical1, Zfp358, Clk2, Gm42957, Traf3ip3, Rabgef1, Atp7a, Sepsecs, L3mbtl1, Tbck, Pomt2, Klf10, Gm11175, Bhlha15, Uqcr10, 1700064H15Rik, Ambp, Ranbp3, Rpain, Gm10198, Sod1, Zcchc4, Gstp2, Atxn10, Myadml2,
Vdr, Borcs8, Tmco1, Ppm1g, Rnf166, Pomk, Airim, Dnaaf10, Rhbdf1, Sycp2l, Pabpn1, Pdxdc1, Myo7a, Slc26a6, Ccni, Adam11, Atxn7l2, St8sia4, Cnot4, Msantd1, Timm23, Otulin, Dgkz, Mtnap1, Pcdh10,
Samd15, Rcor1, Zfp575, Ninl, Pcdh19, Pheta2, Nbl1, Tmem63c, Wdr44, Zscan20, Nsa2, Ndfip1, Ifrd2, Npat, Nucb1, Adra1a, Impa1, Mid1ip1, Pomgnt2, Kcnk13, Pabpc1l, Kcnk7, Tbc1d19, Srbd1, Qrsl1,
Sp9, Hrh3, Nme2, Ubc, Atg101, Mal, Usp12, Kctd5, Dck, Recql4, Afg1l, Rab7, Tubgcp5, Dcdc2b, Ntng1, Gde1, Col1a2, Uqcrc1, Dmwd, Rax, Ubl7, Tet3, Gnai2, Mta3, Cfap20,
Fkbp9, Defb28, Fbrsl1, Sertad4, Yy1, Gmfg, Cbx7, Gid4, Cryz, Nlrp5, Ccdc112, Acadvl, Zkscan17, Suv39h1, Pde4c, Harbi1, Jdp2, Mus81, Mapda, Pfkfb2, Slc9a1, Slc19a1, Gm10447, Slmap, Smim24,
Recql5, Cln5, Marveld1, Fbxw2, Mocs2, Apoo, Pxmp2, Polr2l, Nrk, Echs1, Or4x6, Dhps, Hectd4, Snx11, Sv2b, Zfp110, Cab39l, Med21, Gabrg3, Mterf3, Kcmf1, Hat1, Odad2, Kdm6a, Itprip,
Trbj2-5, Cldn10, Cbfa2t3, Ap1b1, Nuf2, Tmem150a, Ttc39c, Slc25a16, Atp10a, Afg3l2, Fgf5, Ankib1, Meak7, Slc1a6, Slc18a2, Hexd, Zfp791, Eci2, Vdac1, Pcdh17, Tbr1, Slc7a10, Rnmt, Acp2, Asrgl1,
Serpinf2, Fbxl3, Efna3, Dux, B930094E09Rik, Sulf2, Tmprss2, Sco1, Pdgfb, Eda, Hey2, Adnp2, Yipf4, Rpl21, Atp6v0d1, Plekha4, Trnt1, Ptpn23, Ppm1f, Anp32b, P3h1, Piga, Tank, Xylt2, Kl,
Tert, Arhgap24, She, Zfp143, Phtf1, Igf2r, Slc36a1, Hmgcll1, Mpp3, Zfp558, Tmem106b, Gstt3, Galk2, Ccng2, Ankrd34c, Klhl11, Gpbp1l1, Bad, Cpsf1, Dennd2d, Tspan9, Ovca2, Gm10645, Prpf40b, Ppp1r1a,
Stk32c, U2af1, Fermt1, L3mbtl4, Aox4, Snx13, Pgpep1l, Zfp711, Zdhhc9, Sppl2b, Zfp619, Ang, Ric8b, Prmt9, Ccdc61, Maml1, Nrsn1, Pola2, Cep83, Commd1, Usp31, Grm7, Ahsa2, A4galt, Cirsr,
Phyhd1, Mavs, Tmem169, Faf1, Prkacb, Gpkow, Aifm1, Dtnb, Scamp3, St8sia3, Cacnb1, Vil1, Eif2a, Prrt3, Usp32, Cpeb4, Brd10, Phip, Aarsd1, Stk38l, Ddb1, Sema4c, Cish, Fam117a, Itgb3,
Lypla1, Mrpl34, Mogat1, Bod1, Phf5a, Sf3a2, Fitm2, Slc16a12, Rasip1, Gm28778, Rufy1, Terf2, Prkg2, 1700018B08Rik, Grik3, Hsd3b7, Slc39a8, Utp14b, Pitpnm2, Cacna1h, Bbs5, Cacna1i, AI854703, Rimbp2, Smtn,
Pim3, Ttk, Zfp7, Fgf13, Morc4, Mrps2, Slc23a3, Lmnb1, Zbtb47, Fyn, Morc2a, Rpp38, Creb3, Khsrp, Fndc5, Farsb, Dmap1, Cmtm2b, Lrr1, Atf4, Zfp661, Senp6, Slc34a2, Nell2, Fbxo36,
Vstm2l, Rnf5, Gtpbp4, Gsto2, Ppp2cb, Ism2, Obi1, Klhl35, Ubxn2a, Gm20390, Rnf31, Rnf182, Isy1, Coxfa4, Adh5, Tbl1xr1, Cmpk1, U2af2, Chsy3, Prkaa1, Ywhaz, Sorcs2, Selenot, 2310022A10Rik, Gpr146,
Ptges3, Bin2, Epha7, Ccdc68, Wdr62, Txndc16, Fmn1, Smim7, Cited2, Grin2b, Map4k5, Ttc39b, Ctxnd1, Fancl, Ola1, Mecom, Wdr48, Cnot3, Rpa3, Dedd2, Pde7a, Pgm1, Hint1, Uvssa, Tmem8b,
Shfl, Dalrd3, Pex3, Wfdc11, Fig4, Tmprss6, Zc3hav1l, Brme1, Asgr2, Lrrc56, Apcdd1, Dmrtc2, Pik3ip1, Pla1a, Lat, Emc3, Dmtf1, Cdc42ep3, Mrpl2, Tmem50b, Ercc3, Exoc8, Abcb6, Doc2b, Coa5,
Mtor, Srxn1, Styxl1, Top3b, Vim, 4921513I03Rik, Yrdc, Prxl2a, Lrrc4c, Cep192, Ppfia2, Smg1, Axin1, Tuba8, Sec63, Slc7a1, Tmem19, Hs1bp3, Rims2, Ugt8a, Sema3c, Nosip, Itm2c, Kremen2, Prpf38b,
Kif11, Igfals, Mmp21, Foxj3, Tmem151a, Csrp2, Upb1, Chchd2l2, Rbbp4, Ap1g2, Ccnd3, Zfp532, Shisal2a, Prss35, Tmem98, B3glct, Tpsg1, Syt5, Homez, Pnma8b, Endou, Usp37, Slc16a11, Pard6b, Magee1,
Angpt4, Hgfac, Ikzf3, Arid1b, Rbmx2, Endog, Chchd4, Rnf216, Steap1, Zfp821, Cdin1, Calhm2, Nop58, Ap2a1, Uso1, Zbtb20, Slc22a5, Nr1h2, L1cam, Mta2, Gm26965, Prkar2b, Rhbdd1, Tsacc, Cs,
Triobp, Arap3, Rnf20, Stag1, Dnaja4, Rbm39, Ntn5, Rasl11b, Cabp1, Usp48, Rer1, Cox16, Fahd1, Shld2, Ssu2, Rap1gap2, Muc20, Ubac1, Efcab11, Dctn3, Nup54, Slc28a1, Lztfl1, Naa60, Sltm,
Trdv2-1, Nr2f6, Ndufa1, Meaf6, Ctnna1, Lst1, Riok1, Fst, Ffar4, Atad1, Pttg1ip, Bmper, Trappc2l, Sptssb, Apbb3, Prpf38a, Slc7a2, Rsph10b, Sgcg, Ero1b, Stau2, Klhl10, Dgki, Nrde2, H2ac18,
Trim52, Rpl7, Tmem163, Slc2a6, Socs7, Vps29, Scube2, Gm10715, Tns3, Cldnd1, Arhgap36, Mbd3, Ambra1, Bltp3a, Ndufa13, Hsh2d, Tmem120b, Etl4, Ing5, Glce, Col4a2, Tent5a, Daam1, Pknox2, Rbl2,
Ank1, Phka2, Adam17, Itpa, Tmem63b, Zfp438, Hsp90ab1, Ssx2ip, Mmp25, Adamts18, Armc9, Fmr1, Usp28, Dlg4, Serinc4, Sun3, Idnk, Gemin4, Slco4c1, Shb, Emc9, Tollip, Ccnt1, Slc32a1, Ccdc85a,
Mt2, A530084C06Rik, Depdc5, Pcsk5, Galnt9, Ppp2r3d, Fbxo46, Cyb5rl, Vps45, Snrpa, Zxdc, Sncg, Serinc1, Gins2, Ak2, Grm4, Tstd3, Ergic2, Casd1, Hmg20b, Ung, Pdcd6, Sv2c, Cd83, Grin2c

Transcription factor: Zeb1 (zinc finger E-box binding homeobox 1)
